Organism: Xenopus tropicalis
Source: Gene Ontology annotations
Aspect: molecular function
Evidence codes: IBA biological aspect of ancestor

Genes annotated directly (1):
- gpbar1: enables, IBA

GO term: G protein-coupled bile acid receptor activity
Combining with an extracellular bile acid and transmitting the signal across the membrane by activating an associated G-protein; promotes the exchange of GDP for GTP on the alpha subunit of a heterotrimeric G-protein complex.
Identifier: GO:0038182
Synonyms: G-protein coupled bile acid receptor activity
Parent terms: is a G protein-coupled receptor activity
